Organism: Homo sapiens
Source: HGNC gene groups

Members (2):
- ATXN2
- ATXN2L

Gene group: Ataxin 2 family (ATXN2)
ATXN2 and ATXN2L are paralogs that encode proteins contain Lsm and LsmAD domains for binding to RNA, and a PAM2 motif for interaction with PABP. Expansions of a polygluatamine tract in ATXN2 cause spinocerebellar ataxia 2 (SCA2). The polygluatamine tract is not found in ATXN2L.  ATXN2 protein is involved in mRNA degradation, stability, and translation by modulating the PABP protein, 3′ untranslated regions, and stress granule and P-body formation. ATXN2L is involved in stress granule and RNA metabolism. References: PMID:37845370.
Identifier: HGNC group 3793
